Gene set: Nephroblastoma ORPHA:654
Species: Homo sapiens
Database: Enrichr library Orphanet Augmented 2021
Set type: genes associated with a disease
Resource: http://www.orphadata.org/

Genes (109):
- ARHGAP11A (Rho GTPase activating protein 11A)
- ASPM (assembly factor for spindle microtubules)
- ATAD2 (ATPase family AAA domain containing 2)
- BIRC5 (baculoviral IAP repeat containing 5)
- BRCA1 (BRCA1 DNA repair associated)
- BRCA2 (BRCA2 DNA repair associated)
- BRIP1 (BRCA1 interacting DNA helicase 1)
- BUB1 (BUB1 mitotic checkpoint serine/threonine kinase)
- BUB1B (BUB1 mitotic checkpoint serine/threonine kinase B)
- CBX2 (chromobox 2)
- CCNA2 (cyclin A2)
- CCNB2 (cyclin B2)
- CCNF (cyclin F)
- CDC25A (cell division cycle 25A)
- CDC45 (cell division cycle 45)
- CDC6 (cell division cycle 6)
- CDCA2 (cell division cycle associated 2)
- CDK1 (cyclin dependent kinase 1)
- CENPE (centromere protein E)
- CENPF (centromere protein F)
- CENPI (centromere protein I)
- CHEK1 (checkpoint kinase 1)
- CIP2A (cellular inhibitor of PP2A)
- CKAP2L (cytoskeleton associated protein 2L)
- CLSPN (claspin)
- DEPDC1 (DEP domain containing 1)
- DEPDC1B (DEP domain containing 1B)
- DIS3L2 (DIS3 like 3'-5' exoribonuclease 2)
- DLGAP5 (DLG associated protein 5)
- DNMT3B (DNA methyltransferase 3 beta)
- DTL (denticleless E3 ubiquitin protein ligase adapter)
- ECT2 (epithelial cell transforming 2)
- ERCC6L (ERCC excision repair 6 like DNA helicase)
- ESPL1 (extra spindle pole bodies like 1, separase)
- EXO1 (exonuclease 1)
- FANCD2 (FA complementation group D2)
- FANCI (FA complementation group I)
- FBXO5 (F-box protein 5)
- FOXM1 (forkhead box M1)
- GINS1 (GINS complex subunit 1)
- GMPS (guanosine monophosphate synthase)
- GPC3 (glypican 3)
- GTSE1 (G2 and S-phase expressed 1)
- H19 (H19 imprinted maternally expressed transcript)
- HASPIN (histone H3 associated protein kinase)
- HELLS (helicase, lymphoid specific)
- HJURP (Holliday junction recognition protein)
- HMMR (hyaluronan mediated motility receptor)
- KIF11 (kinesin family member 11)
- KIF14 (kinesin family member 14)
- KIF15 (kinesin family member 15)
- KIF18A (kinesin family member 18A)
- KIF18B (kinesin family member 18B)
- KIF20A (kinesin family member 20A)
- KIF23 (kinesin family member 23)
- KIF2C (kinesin family member 2C)
- KIF4A (kinesin family member 4A)
- KIFC1 (kinesin family member C1)
- KNL1 (kinetochore scaffold 1)
- KNTC1 (kinetochore associated 1)
- MAD2L1 (mitotic arrest deficient 2 like 1)
- MCM10 (minichromosome maintenance 10 replication initiation factor)
- MCM2 (minichromosome maintenance complex component 2)
- MCM3 (minichromosome maintenance complex component 3)
- MCM4 (minichromosome maintenance complex component 4)
- MCM8 (minichromosome maintenance 8 homologous recombination repair factor)
- MELK (maternal embryonic leucine zipper kinase)
- MKI67 (marker of proliferation Ki-67)
- MSH6 (mutS homolog 6)
- NCAPD3 (non-SMC condensin II complex subunit D3)
- NCAPG (non-SMC condensin I complex subunit G)
- NCAPG2 (non-SMC condensin II complex subunit G2)
- NCAPH (non-SMC condensin I complex subunit H)
- NDC80 (NDC80 kinetochore complex component)
- NEK2 (NIMA related kinase 2)
- NUF2 (NUF2 component of NDC80 kinetochore complex)
- NUP107 (nucleoporin 107)
- NUP155 (nucleoporin 155)
- NUSAP1 (nucleolar and spindle associated protein 1)
- ORC1 (origin recognition complex subunit 1)
- PAICS (phosphoribosylaminoimidazole carboxylase and phosphoribosylaminoimidazolesuccinocarboxamide synthase)
- PARPBP (PARP1 binding protein)
- PLK4 (polo like kinase 4)
- POLQ (DNA polymerase theta)
- POU6F2 (POU class 6 homeobox 2)
- PPAT (phosphoribosyl pyrophosphate amidotransferase)
- PRC1 (protein regulator of cytokinesis 1)
- PRKDC (protein kinase, DNA-activated, catalytic subunit)
- RAD51AP1 (RAD51 associated protein 1)
- RAD54L (RAD54 like)
- REST (RE1 silencing transcription factor)
- RFC3 (replication factor C subunit 3)
- RFWD3 (ring finger and WD repeat domain 3)
- SGO1 (shugoshin 1)
- SGO2 (shugoshin 2)
- SMC4 (structural maintenance of chromosomes 4)
- STIL (STIL centriolar assembly protein)
- TICRR (TOPBP1 interacting checkpoint and replication regulator)
- TIMELESS (timeless circadian regulator)
- TOP2A (DNA topoisomerase II alpha)
- TPX2 (TPX2 microtubule nucleation factor)
- TRIM28 (tripartite motif containing 28)
- TRIP13 (thyroid hormone receptor interactor 13)
- TROAP (trophinin associated protein)
- TTF2 (transcription termination factor 2)
- TTK (TTK protein kinase)
- WDHD1 (WD repeat and HMG-box DNA binding protein 1)
- WT1 (WT1 transcription factor)
- XPO5 (exportin 5)
